GO term: cellular response to cytokine stimulus
Species: Xenopus laevis
Database: Gene Ontology annotations
Description: Any process that results in a change in state or activity of a cell (in terms of movement, secretion, enzyme production, gene expression, etc.) as a result of a cytokine stimulus.
Identifier: GO:0071345
Parent terms: is a response to cytokine
Child terms with annotated genes: cytokine-mediated signaling pathway (27); cellular response to stem cell factor stimulus (2); cellular response to type II interferon (5); cellular response to interleukin-1 (4); cellular response to interleukin-4 (1); cellular response to interleukin-6 (5); cellular response to tumor necrosis factor (10); cellular response to type I interferon (3); cellular response to granulocyte macrophage colony-stimulating factor stimulus (2); cellular response to interleukin-7 (2); cellular response to chemokine (4)
Aspect: biological process
Evidence codes: IEA electronic annotation; ISS sequence or structural similarity

Genes annotated directly (3):
- foxh1.L (forkhead box H1 L homeolog): acts upstream of or within, ISS
- cxcr4.L (C-X-C motif chemokine receptor 4 L homeolog): acts upstream of or within, ISS
- cxcr4.S (C-X-C motif chemokine receptor 4 S homeolog): acts upstream of or within, ISS

Genes annotated directly: acts upstream of or within, IEA (4):
irak1.S, ccr2.L, ripk1.L, immp2l.L

Further genes annotated to more specific terms (42):
edar.L, gpr35.S, rbmx.S, kit.S, rela.L, tyk2.L, foxo3.L, stat3.2.L, jak1.L, sbno2.S, jagn1.L, stat1.L, edar.S, stat1.S, cxcl12.L, sbno2.L, il6st.L, stat3.L, smpd4.L, dapk1.L, zfp36l2.S, foxc1.L, stat4.L, gpr35.L, traf3.L,
traf2.S, clcf1.L, stat2.L, usp10.L, traf2.L, traf5.L, dapk1.S, chuk.S, zfp36l2.L, traf3.S, usp10.S, jak1.S, rc3h1.L, stat6.L, jak2.L, fkbp1a.L, kit.L
